# Anterior segment mesenchymal dysgenesis

Organism: Homo sapiens
Source: Comparative Toxicogenomics Database

Marker or mechanism genes (4):
- CPAMD8 (C3 and PZP like alpha-2-macroglobulin domain containing 8): OMIM 617319
- CYP1B1 (cytochrome P450 family 1 subfamily B member 1): OMIM 617315
- PITX3 (paired like homeodomain 3): PMID 18989383, 9620774
- PXDN (peroxidasin): OMIM 269400

Identifier: MESH:C537775
